Organism: Aspergillus nidulans FGSC A4
Source: Gene Ontology annotations
Aspect: molecular function
Evidence codes: IEA electronic annotation

Genes annotated directly (1):
- ANIA_10952 (putative FAD monooxygenase): enables, IEA

GO term: 4-hydroxybenzoate 3-monooxygenase [NAD(P)H] activity
Catalysis of the reaction: 4-hydroxybenzoate + NAD(P)H + H+ + O2 = 3,4-dihydroxybenzoate + NAD(P)+ + H2O.
Identifier: GO:0018671
Synonyms: 4-hydroxybenzoate 3-monooxygenase (reduced nicotinamide adenine dinucleotide (phosphate))
Parent terms: is a oxidoreductase activity, acting on paired donors, with incorporation or reduction of molecular oxygen, NAD(P)H as one donor, and incorporation of one atom of oxygen
